SP4 (Sp4 transcription factor)
Homo sapiens, ChEA3 tissue library, hematopoietic

Content: genes co-expressed with the factor in samples of this tissue

Co-expressed genes (300):
RP11-266I3.9, RP11-497K15.1, RP1-319M7.2, MAPK1, C22orf23, SETDB2, MTBP, KNOP1P5, LCN9, GAPDHP47, KPNA4, NNT, GS1-388B5.3, RP11-112J1.3, TASOR2, METTL6, L3MBTL2, RP11-320P11.1, GLUD1P2, CCT6P2, ADO, RP5-875H3.2, LRRC37A15P, AK4P3, TRIM60P19,
NPAP1P6, RPSAP20, ZNF101P2, NOX1, MS4A2, RP13-685P2.7, MAK16, MTCYBP3, RP11-378J18.10, NPL, HS3ST3B1, EXT2, NDUFB11P1, TMEM218, LRIF1, ADH5P3, PTPDC1, GLUD1P6, RP11-1212A22.7, RBBP4P3, PROX2, RHOT1P2, KLHDC1, RCBTB1, CTD-2006C1.10,
CTD-2110K23.1, RP11-814M22.2, AC151960.1, IMMP1LP1, BNIP3P25, PTP4A1P3, RP11-438J1.1, PDLIM5, SUV39H1, RP11-402P6.12, DOCK3, RP11-226L15.1, RPL31P28, RP11-107C16.2, PDPR, XPO4, MRE11P1, AHCYL2, ABCC4, NRDC, RP11-3K16.1, NBN, NUP43, MESTP1, NAPEPLD,
PANK4, TXNRD3, RNF113B, AC108479.2, TP53TG3D, RHOT1, NDUFA5P10, RP11-300D11.3, ANKRD36B, RP11-751K21.1, RP11-502F1.2, TM2D3, RP11-371E8.4, CRYM, OR9K1P, MFSD11, SALL4P2, KRABD1, RAB9AP4, TCEANC, SIGLEC10, REP15, SPAG11A, AC133551.1, TP53TG3F,
HNRNPKP5, RP11-270L13.1, BTF3P14, MPP1, CCDC43, TSPAN31, AC092570.1, RPSAP26, FMO1, RP11-114H24.4, CACNA1F, DDX5, ODF2L, RNF14, TECPR2, NDUFS5P5, SLX4IP, CCT5P2, MTATP6P25, SINHCAF, ETFDH, TMPRSS11B, UPK3BP1, SPAG11B, YWHAQP5,
INTS2, SRSF3, TMCC1, PIK3C3, CYP17A1, BRAFP1, WDR55, DYNLL1P1, RP11-507K12.1, CCNT2, CEP104, C2orf42, ZCCHC10, HSDL1, RPL21P10, XRN1, ACER1, TERB2, SLC40A1, DNTT, EID2, ART4, CLBA1, AC083862.6, NACA4P,
C9orf153, FRZB, TAS2R15P, ZNF582, TBC1D3F, RYBP, GATD3, PIGUP1, ABCG2, SOCS2P1, LRRC37A5P, AC141586.5, FER, RPL23AP72, CEP97, CATSPERQ, SCAI, RPL3P6, TEX261, CTD-2547E10.6, AC007163.1, TMEM243, UQCRBP1, AC104634.3, ATP1A2,
ASB18, RPP14, CNMD, ADAM29, RP11-341N2.5, SULT1A1, STMN1, RFC5, UGT2B25P, TLK1, VCPKMT, PPP1R12A, GDE1, BLZF1, RPL31P9, ZNF236, LIN54, RPL18AP2, DHRS3, RPS24P18, ACTR3C, CTB-88F18.3, ARK2N, SLC1A2, ZIK1P1,
PHF7, PATE1, MRPL50, EBAG9P1, CCT6A2P, USP9YP21, SPRYD7, ACTL11P, CCDC197, LSM12, CTB-187L3.1, UGT2B11, PAK3, AC016142.1, AC104981.1, AL133335.1, POLR2H, TMEM43, SAMD5, POLG2, KRT8P46, SEMA5A, RP5-926E3.1, ZNF969P, ZRSR2,
NGLY1, KCNRG, LLNLF-173C4.1, PPP2R2D, WNT7A, TVP23CP1, UBN2, CX3CL1, GIT2, SNX19P1, PCDHGB8P, KRABD5, XXCOS-LUCA11.5, RPS3AP39, IL9RP3, ANKIB1, LA16C-60G3.6, DHX29, RP11-118H4.1, CCDC40, THUMPD1, ATP6V0A2, HERC2P3, STRIP2, RP11-927P21.7,
CCDC34, ISG20L2, SGCA, KIAA1586, MINDY4, HBS1L, NEMP2, RP11-266L9.1, UOX, HNRNPA1P57, KCNMB2, FHIT, CTD-2521M24.13, GLOD5, ZBED5, CLK1, SDHD, ANKUB1, RP11-140C5.3, RPL21P107, RP11-531F16.3, POLK, DCUN1D1, IGFL1, RP11-496H15.2,
VSTM4, CTC-559E9.6, C5orf63, C10orf55, RPS3AP26, PRR3, ABCC13, TUBE1, CACHD1, LMOD2, CES4A, VEGFB, SUMO2P12, FAM86B3P, SNAPC1, RP11-332O19.2, P2RX3, CDC42P1, KSR2, RP11-432B6.3, ZNF225, SEC22B, AC066615.1, RP11-401F2.2, ABCA17P
